# Dandy-Walker syndrome

Organism: Rattus norvegicus
Source: Alliance of Genome Resources disease annotations
Evidence codes: IEA electronic annotation

A cerebellar disease that is characterized by hypoplasia and upward rotation of the cerebellar vermis and cystic dilation of the fourth ventricle.

Associated genes (3):
- Zfp423 (zinc finger protein 423): implicated via orthology, IEA based on Zfp423 (Mmu)
- Zic1 (Zic family zinc finger 1): implicated via orthology, IEA based on ZIC1 (Hsa), Zic1 (Mmu)
- Zic4 (Zic family zinc finger 4): implicated via orthology, IEA based on Zic4 (Mmu)

Further genes annotated to more specific terms (6):
- Ap1s2 (adaptor related protein complex 1 subunit sigma 2)
- Ccdc22 (CCC complex scaffolding subunit CCDC22)
- Dpysl5 (dihydropyrimidinase-like 5)
- Nphp3 (nephrocystin 3)
- Vps35l (VPS35 endosomal protein sorting factor like)
- Washc5 (WASH complex subunit 5)

Identifier: DOID:2785
Synonyms: atresia of foramina of Magendie and Luschka; Dandy-Walker complex; Dandy-Walker deformities; Dandy-Walker deformity; DWS; familial Dandy-Walker syndrome
Parent terms: is a hydrocephalus; is a syndrome; is a cerebellar disease; is a Nervous System Malformations
Child terms with annotated genes: Ritscher-Schinzel syndrome (4); syndromic X-linked intellectual disability 5 (1); Dandy Walker Cyst (1)
